# LATS2 (large tumor suppressor kinase 2)

Organism: Homo sapiens
Source: KEA3, BioGRID 2021 library
Content: binding partners from BioGRID

Interacting proteins (214):
DNAJA3, TJP2, NUP160, PCM1, MPDZ, ANAPC5, CYLD, SIPA1L3, SPICE1, STK3, PLEKHA1, PARD3, LONP1, LATS2, TAFAZZIN, HRAS, BAG5, AKT1, RAF1, AMER1, HSP90AB1, PPP1R13B, CSPP1, PLOD1, CPAP,
PPFIBP1, ECPAS, PDZD11, SSX2IP, RASAL2, ZYX, CDK2, LZTS2, CEP89, CEP295, CBLC, SORBS1, WWC3, MPHOSPH9, GIGYF1, KIAA1671, JCAD, KIF23, H2BC21, RADIL, SKP1, CEP131, SIAH2, EZH2, LATS1,
BRAF, GLIS2, DCAF7, WWC1, HNRNPL, BECN1, ARAF, TP53BP2, PTPN13, PLEKHG1, MAPK14, SUZ12, CEP192, CHEK2, CEP72, CCND2, GLIS1, AMOT, CEP85, GRIP1, PPP2R1A, MIA3, MOB3C, TNRC6B, USP54,
STK11, MOB3A, AJUBA, AFDN, TUBB2A, MYC, SNAI1, ERBB2, ALDH18A1, NCKAP5L, TUBB6, NINL, CHEK1, SAV1, CGN, CCDC77, TP53, MAP3K5, MAP2K3, KIAA1549, PLEKHA5, CDKN2C, MAGI1, WWC2, TRIM37,
HGF, FZR1, NIN, YWHAH, IFFO1, PKP4, MDM2, PAK4, FGFR4, TRIM27, CDK4, MAP2K5, CTNNB1, TANC2, HIF1A, MET, CCDC85C, TBKBP1, ANAPC7, LNX2, NF2, NOTCH2, SIPA1L1, MOB1A, APC,
SEC16A, MDM4, AMOTL1, ALMS1, GRAP2, ABL1, ARNT, EPHA2, NME7, YAP1, WWTR1, PHLDB2, AR, CDC26, FBXL16, TBK1, OFD1, MOB1B, ANAPC2, PPP2R2A, STK4, CCP110, SKP2, PNMA2, PDGFRA,
CNTROB, NOTCH1, FHL3, LETM1, TSC1, PALS1, RELA, PTPN14, TCHP, TJP1, BAG2, CDC16, SKI, LIN7C, MOB4, YWHAG, KAT2A, VIRMA, NEDD4, LIMD1, SIPA1L2, CD44, GRM1, CUL7, AURKB,
DYRK1A, PPFIA1, WTIP, DND1, ELAVL1, ANAPC1, CDKN1A, YWHAZ, MOB3B, RASSF1, CCDC88C, EIF4ENIF1, PATJ, SRC, RCN2, PLEKHA7, ERC1, CCNE1, TEAD2, CDC23, FUBP3, IKBKB, AMOTL2, NFIC, CEP128,
USP9X, KDELR2, ENTR1, CDKN2B, STXBP4, UTRN, SIAH1, RBM15, CDK6, SMAD2, AURKA, CDKN2A, MIPOL1, CPVL
